# cellular calcium ion homeostasis (GO:0006874)

Organism: Caenorhabditis elegans
Source: WormEnrichr library GO Biological Process 2018
Set type: genes annotated to a Gene Ontology biological process

Genes (21):
- mcu-1 (Calcium uniporter protein, mitochondrial)
- ncx-4 (Sodium/calcium exchanger membrane region domain-containing protein)
- trp-1 (Transient receptor ion channel domain-containing protein;Transient-receptor-potential-like protein)
- mca-2 (Calcium-transporting ATPase)
- mca-3 (Calcium-transporting ATPase)
- F22B5.10 (Calcium load-activated calcium channel homolog)
- T07A9.12 (uncharacterized protein)
- sca-1 (Calcium-transporting ATPase)
- spe-41 (Transient receptor ion channel domain-containing protein)
- emre-1 (Essential MCU regulator, mitochondrial)
- catp-5 (Cation-transporting ATPase;Cation-transporting ATPase catp-5)
- catp-8 (putative manganese-transporting ATPase catp-8)
- Y41E3.8 (Glycine Rich Secreted Protein)
- pmr-1 (Calcium-transporting ATPase)
- stim-1 (Stromal interaction molecule 1)
- mca-1 (Plasma membrane calcium-transporting ATPase mca-1)
- trp-2 (Transient receptor ion channel domain-containing protein)
- catp-7 (Cation-transporting ATPase)
- ncx-5 (Sodium/calcium exchanger membrane region domain-containing protein)
- pdfr-1 (Calcitonin receptor-like protein 1)
- catp-6 (Cation-transporting ATPase 13A3;Cation-transporting P-type ATPase N-terminal domain-containing protein;putative cation-transporting ATPase catp-6)
